Gene list: PMC3155178__F1
Species: Homo sapiens
Database: Harmonizome dataset PFOCR Pathway Figure Associations 2024
Description: Synthesis of Dihydrotestosterone via the Classic and Alternative (Backdoor) PathwaysThe classic pathway of steroidogenesis leading to dihydrotestosterone is shown on the left, and the alternative pathway is shown on the right (Pathway Figure Optical Character Recognition, )
Study: PMC3155178
Link: https://pfocr.wikipathways.org/figures/PMC3155178__F1.html
Set type: pathway
Association: protein-pathway associations extracted from figures in published literature
Measurement: association by literature curation

Genes (7):
AKR1C2, POR, HSD17B3, HSD17B2, CYP11A1, CYP17A1, HSD3B2
